Gene list: wnk3
Species: Homo sapiens
Database: Harmonizome dataset GeneRIF Biological Term Annotations
Description: WNK lysine deficient protein kinase 3. This gene encodes a protein belonging to the 'with no lysine' family of serine-threonine protein kinases. These family members lack the catalytic lysine in subdomain II, and instead have a conserved lysine in subdomain I. This family member functions as a positive regulator of the transcellular Ca2+ transport pathway, and it plays a role in the increase of cell survival in a caspase-3-dependent pathway. Alternative splicing results in multiple transcript variants. [provided by RefSeq, May 2010] (NCBI Entrez Gene Database, 65267)
Set type: biological term
Association: gene-biological term associations from literature-supported statements describing functions of genes
Measurement: association by literature curation

Genes (15):
- CUL3 (cullin 3)
- SLC12A5 (solute carrier family 12 member 5)
- SLC12A1 (solute carrier family 12 member 1)
- LINGO1 (leucine rich repeat and Ig domain containing 1)
- SLC12A7 (solute carrier family 12 member 7)
- SLC12A6 (solute carrier family 12 member 6)
- SLC12A4 (solute carrier family 12 member 4)
- SLC12A3 (solute carrier family 12 member 3)
- WNK3 (WNK lysine deficient protein kinase 3)
- KLHL2 (kelch like family member 2)
- SLC12A2 (solute carrier family 12 member 2)
- OXSR1 (oxidative stress responsive kinase 1)
- PHF8 (PHD finger protein 8)
- STK39 (serine/threonine kinase 39)
- FAM120C (family with sequence similarity 120 member C)
